sialic acid binding
Xenopus tropicalis, Gene Ontology annotations

Binding to a sialic acid, a N- or O- substituted derivative of neuraminic acid, a nine carbon monosaccharide. Sialic acids often occur in polysaccharides, glycoproteins, and glycolipids in animals and bacteria.

Identifier: GO:0033691
Parent terms: is a carboxylic acid binding; is a carbohydrate derivative binding
Aspect: molecular function
Evidence codes: IBA biological aspect of ancestor

Genes annotated directly: enables, IBA (18):
- cd22 (CD22 molecule)
- LOC100486156 (sialic acid-binding Ig-like lectin 12)
- LOC100493517 (sialic acid-binding Ig-like lectin 10)
- LOC101730610 (sialic acid-binding Ig-like lectin 12)
- LOC101731998 (sialic acid-binding Ig-like lectin 16)
- LOC101732718 (sialic acid-binding Ig-like lectin 13)
- LOC101733090 (sialic acid-binding Ig-like lectin 13)
- LOC105947862 (sialic acid-binding Ig-like lectin 12)
- LOC105947864 (sialic acid-binding Ig-like lectin 16)
- LOC108648058 (sialic acid-binding Ig-like lectin 12)
- LOC116412389 (sialic acid-binding Ig-like lectin 13)
- LOC116412390 (sialic acid-binding Ig-like lectin 12)
- LOC116412391 (sialic acid-binding Ig-like lectin 12)
- mag (myelin associated glycoprotein)
- selp (selectin P)
- siglecl1 (siglec-like 1)
- siglecl2 (sialic acid binding Ig-like lectin like 2)
- XB5961956 (uncharacterized XB5961956)
